Kinase: MAPK10 (mitogen-activated protein kinase 10)
Species: Homo sapiens
Database: KEA3, PIPs library
Content: binding partners predicted by PIPs

Interacting proteins (16):
FOSL2 PTEN MAPK3 RASA3 RPL8 FOS DUSP6 SYK MAP2K2 DUSP16 MAPK1 LYN BLNK CREBBP FOSL1 MAP2K1
